Organism: Saccharomyces cerevisiae S288C
Source: Gene Ontology annotations
Aspect: biological process
Evidence codes: IDA direct assay; IMP mutant phenotype

Genes annotated directly (3):
- DBF20 (serine/threonine-protein kinase DBF20): involved in, IMP PMID:22196726
- DEF1 (DNA damage-responsive RNA polymerase-degradation factor DEF1): involved in, IDA PMID:41807049
- WHI3 (mRNA-binding protein WHI3): involved in, IMP PMID:24386330

Complexes and other annotated entities (1):
- NRD1 snoRNA termination complex: involved in, IMP PMID:41261861

Further genes annotated to more specific terms (73):
- ASC1 (40S ribosomal protein RACK1 ASC1)
- ATP25 (Atp25p)
- CAF130 (CCR4-NOT core subunit CAF130)
- CAF40 (CCR4-NOT core subunit CAF40)
- CBT1 (Cbt1p)
- CCR4 (CCR4-NOT core exoribonuclease subunit CCR4)
- CDC36 (CCR4-NOT core subunit CDC36)
- CDC39 (CCR4-NOT core subunit CDC39)
- DBP2 (DEAD-box ATP-dependent RNA helicase DBP2)
- DCP1 (Dcp1p)
- DCP2 (decapping enzyme complex catalytic subunit)
- DCS1
- DCS2
- DHH1 (DExD/H-box ATP-dependent RNA helicase DHH1)
- EAP1 (Eap1p)
- EDC1 (Edc1p)
- EDC2 (Edc2p)
- EDC3 (Edc3p)
- HEK2 (Hek2p)
- HEL2 (E3 ubiquitin-protein ligase HEL2)
- IGO1 (phosphatase regulator)
- IGO2 (phosphatase regulator)
- JSN1 (Jsn1p)
- LSM1 (Lsm1p)
- LSM2 (Sm-like protein LSM2)
- LSM3 (U4/U6-U5 snRNP complex subunit LSM3)
- LSM4 (U6 snRNA complex subunit LSM4)
- LSM5 (RNA-binding protein LSM5)
- LSM6 (U4/U6-U5 snRNP complex subunit LSM6)
- LSM7 (Sm-like protein LSM7)
- MGA2 (Mga2p)
- MOT2 (CCR4-NOT core ubiquitin-protein ligase subunit MOT2)
- MPT5 (Mpt5p)
- MRN1 (Mrn1p)
- MTR4 (ATP-dependent RNA helicase MTR4)
- NAB2 (mRNA-binding protein NAB2)
- NAB6 (Nab6p)
- NEW1 (New1p)
- NGL1 (RNA exonuclease)
- NGL2 (RNA exonuclease)
- NGL3 (3'-5' poly(A) RNA exonuclease)
- NGR1 (Ngr1p)
- NOT3 (CCR4-NOT core subunit NOT3)
- NOT5 (CCR4-NOT core subunit NOT5)
- PAB1 (polyadenylate-binding protein)
- PAN2 (poly(A)-specific ribonuclease)
- PAN3 (PAN-complex poly(A)-binding subunit PAN3)
- PAP2 (non-canonical poly(A) polymerase PAP2)
- PAT1 (deadenylation-dependent mRNA-decapping factor PAT1)
- PHO92 (mRNA-binding phosphate metabolism regulator)
- PKC1 (protein kinase C)
- PKH1 (serine/threonine protein kinase PKH1)
- PKH2 (serine/threonine protein kinase PKH2)
- POP2 (CCR4-NOT core DEDD family RNase subunit POP2)
- PUB1 (Pub1p)
- PUF2 (Puf2p)
- PUF3 (mRNA-binding protein PUF3)
- PUF4 (Puf4p)
- RMD9 (Rmd9p)
- RPB4 (DNA-directed RNA polymerase II subunit RPB4)
- RPB7 (DNA-directed RNA polymerase II subunit RPB7)
- RPS28A (40S ribosomal protein eS28 RPS28A)
- RPS28B (40S ribosomal protein eS28 RPS28B)
- RRP43 (exosome non-catalytic core subunit RRP43)
- RRP46 (exosome non-catalytic core subunit RRP46)
- RRP6 (exosome nuclease subunit RRP6)
- SUP35 (translation termination factor GTPase eRF3)
- TPA1 (oxidative DNA demethylase)
- TRF5 (non-canonical poly(A) polymerase TRF5)
- TRL1 (tRNA ligase)
- VTS1 (Vts1p)
- WHI4 (Whi4p)
- XRN1 (chromatin-binding exonuclease XRN1)

GO term: regulation of mRNA catabolic process
Any process that modulates the rate, frequency, or extent of a mRNA catabolic process, the chemical reactions and pathways resulting in the breakdown of RNA, ribonucleic acid, one of the two main type of nucleic acid, consisting of a long, unbranched macromolecule formed from ribonucleotides joined in 3',5'-phosphodiester linkage.
Identifier: GO:0061013
Parent terms: is a regulation of catabolic process; is a regulation of gene expression; is a regulation of mRNA metabolic process
Regulates: regulates mRNA catabolic process
Child terms with annotated genes: regulation of mRNA stability (69); regulation of nuclear-transcribed mRNA poly(A) tail shortening (5); positive regulation of mRNA catabolic process (59); negative regulation of mRNA catabolic process (10); regulation of nuclear-transcribed mRNA catabolic process, nonsense-mediated decay (1)
